GO term: cell septum edging
Species: Schizosaccharomyces pombe
Database: Gene Ontology annotations
Description: The cell wall material that surrounds the septum in fungal cells.
Identifier: GO:0043188
Parent terms: is a cellular anatomical structure; part of fungal-type cell wall
Aspect: cellular component
Evidence codes: IDA direct assay; IEA electronic annotation

Genes annotated directly (2):
- gas1 (1,3-beta-glucanosyltransferase Gas1): located in, IDA PMID:21124977; IEA
- gas2 (1,3-beta-glucanosyltransferase Gas2): is active in, IDA PMID:21124977 | located in, IDA PMID:21124977; IEA
